protein O-linked glycosylation via fucose
Rattus norvegicus, Gene Ontology annotations

A glycoprotein biosynthetic process starting with the covalent linkage of a fucose via an alpha-glycosidic bond to the oxygen atom of a serine or threonine side chain in a protein, which can be further elongated with the sequential addition of sugar units resulting in the formation of a protein O-linked glycan. This modification typically occurs within specific motifs, such as EGF-like or thrombospondin type-1 repeats.

Identifier: GO:0036066
Parent terms: is a protein O-linked glycosylation
Aspect: biological process
Evidence codes: IBA biological aspect of ancestor; IEA electronic annotation; ISO sequence orthology; ISS sequence or structural similarity

Genes annotated directly (8):
- Fut1 (fucosyltransferase 1): acts upstream of or within, ISO | involved in, IBA
- Fut2 (fucosyltransferase 2): involved in, IBA
- Slc35c2 (solute carrier family 35 member C2): acts upstream of or within, ISO
- Pofut1 (protein O-fucosyltransferase 1): involved in, IEA; ISS; IBA; ISO
- Sec1 (secretory blood group 1): involved in, IBA
- B3glct (beta 3-glucosyltransferase): acts upstream of or within, ISO | involved in, IEA; ISO
- Fut8 (fucosyltransferase 8): involved in, IEA
- Pofut2 (protein O-fucosyltransferase 2): acts upstream of or within, ISO | involved in, IEA; ISO
